histone H2B acetyltransferase activity
Bos taurus, Gene Ontology annotations

Catalysis of the reaction: acetyl-CoA + histone H2B L-lysine = CoA + histone H2B N6-acetyl-L-lysine.

Identifier: GO:0044013
Synonyms: H2B histone acetylase activity; H2B histone acetyltransferase activity; H2B histone lysine N-acetyltransferase activity
Parent terms: is a histone acetyltransferase activity
Aspect: molecular function
Evidence codes: IEA electronic annotation

Genes annotated directly (2):
- ATF2 (activating transcription factor 2): enables, IEA
- EP300 (E1A binding protein p300): enables, IEA
